# HS294T

Organism: Homo sapiens
Source: Harmonizome dataset CCLE Cell Line Gene Expression Profiles
Set type: cell line
Association: gene-cell line associations by differential expression of gene across cell lines
Measurement: gene expression by microarray

Human melanoma cell line. (BRENDA Tissue and Enzyme Source Ontology, BTO_0003467)

High expression (371):
ASPA, NGFR, FOXD3, CECR7, DGCR11, PLXNB3, LINC02875, SLC35A2, CHPF2, TCTA, HIRA, TMEM115, PPT2, CTAG2, PHLDA3, CYB561D2, SHISA4, MRPL40, CDK5, TRMT2A, ZNF295-AS1, JOSD2, S100B, CHPF, WDR45,
SLC35F1, FHDC1, KAT2B, ESS2, SLC25A1, ZP4, SLC5A3, CADM3, DAG1, PRAF2, CADM4, ACP5, UFD1, P2RX6, ZNHIT1, REM1, ATG101, LOXL3, PDLIM4, HEPACAM, SOX10, GDNF, BAX, AGPAT1, SPATA18,
TRPV4, MRPS6, MAP2K2, THAP7, MGAM, TIMMDC1, MOGS, MMP17, C19orf53, SLC39A7, S100A3, TP53RK, KLF9, MMP8, SOX5, SEMA3B, YAE1, PRKAG1, ZNF513, NPAS1, MAP1LC3A, STK11IP, GAS7, PRKCSH, GPS2,
CD68, MRPS18A, HSBP1, TPT1-AS1, CCL2, BECN1, CLRN1, IMMP2L, THAP7-AS1, AKT1S1, UCN2, SCAMP3, LZTR1, ITIH5, SLC35H1, EXTL1, MPZ, ESRG, ENTREP3, ANKH, MED15, CAPS, OAF, MOG, MAP3K11,
SDC3, ERGIC3, COL9A3, HSD11B1L, NFATC2, TMEM171, YIPF3, MAG, ADRM1, ACP6, MRGPRX3, DNASE2B, TXNRD2, LINC00310, IPO13, LINC00545, SLC37A2, SNAI1, PLOD3, YKT6, CRADD, C1orf94, SPMIP9, ASB9, TIMP3,
MRGPRX4, TAF10, TANGO2, STARD13, SLC35B2, AGK, TIMM10B, GPAA1, ITIH3, FGL2, RCVRN, HM13, PHF23, AP2S1, EHD3, MYOC, BBS12, ANGPTL7, ARHGEF25, ANO3, INSC, NUCB1, DEFB124, DHH, MFSD12,
ROMO1, PIGP, ATP13A1, GLMP, NDUFB2, RXRG, CCL18, MVB12A, SMPD1, TAC1, DGCR2, GALNT2, INKA2, SMUG1, DNAH9, FAT3, GRIK2, BET1L, LYPLA2, SUPT4H1, SLC4A2, PLPP7, MOSPD2, A1BG, COL5A3,
CUBN, CDH19, CSRP2, ST8SIA5, RCN3, CMTM5, PLP1, PLTP, MMP14, KRT27, UBE2M, PASD1, NCDN, AQP1, SSC5D, PLEKHB1, RCAN1, MPV17, CRTAP, CTSA, RNF167, FAM234A, LIPA, SERPINA5, FBXL9P,
ZSWIM8, SCRG1, SNHG11, EXOSC4, DYNLT3, BTD, ATP6V0E2, MYOZ2, STUB1, NOL6, SCAF1, TRAF1, MICOS13, FGFBP2, IFNGR2, RNF123, SCUBE3, TRAPPC1, GABARAP, FASTK, CALU, SPHK2, RAB5C, SPON2, CDC37,
HACL1, LOC100505727, SH3GL1, LINC00189, SNAP29, COL11A1, MEFV, RHBDF1, MTG2, ABCB9, COL15A1, MED31, TMEM67, CNPY2, TNFRSF19, COL11A2, TTPAL, TMEM214, CIMAP1C, POFUT1, AAR2, SLC4A3, VASH1, ARHGAP5-AS1, USP11,
EDEM2, ST3GAL4, DSCR8, EVA1B, ZGPAT, RAB5A, MOCS3, TTC41P, SSR2, FIS1, TSPAN11, PCDH12, G6PC3, OLFML2A, C3orf70, MYL6B, ZFPM1, ARPC1B, TBC1D10A, SELENOO, CHN1, DUSP15, MMP16, GPR155, PRSS35,
TSC2, ETV3, HMG20B, SERINC3, ORAI1, TRIM3, COX14, SERPINE2, SLC5A2, SEMA4F, TRIM58, FAM20A, TMEM229B, MAD1L1, PTPRZ1, DEPDC7, SCAMP4, URB1, INMT, IFT20, SHROOM4, FBXO7, TMPRSS5, ZNF557, NRP2,
ACSBG1, P2RX7, RANBP3L, MUC15, HYAL2, NAGLU, ANKS1A, A1BG-AS1, MIMS2, LINC00327, PLOD1, CEACAM1, CNP, PMP22, FUZ, CLTCL1, NR4A1, BMP8B, OST4, TTR, TMEM138, MRPS33, HCCAT5, TFPT, GGT7,
MANBAL, NR1H2, DLGAP4, LINC01588, WDR83OS, EDA2R, LYPD1, POMGNT2, SMIM29, GALNT11, ZC2HC1B, IL17RC, TMEM179B, KLHL22, NKX6-1, LAMA4, PIGT, SLC38A11, SAT2, HTR6, MAPRE3, C10orf90, ZDHHC19, CCDC184, RRP36,
CIAO1, YIPF2, TRPM3, ZNF580, COPS9, TGFA, NID1, TRAPPC14, NECAB3, KRT75, CDK16, TMTC2, MUC7, RAB3A, LINC00294, PFDN6, STMP1, PRELP, ADAM21, SFRP1, KDR

Low expression (217):
REPS1, NAP1L4, CNOT6, BCKDHB, CDC42SE2, ZNF267, STK35, HAUS2, RUFY2, MSS51, MTBP, LCOR, SCRT1, ANP32CP, ARHGEF15, CTDSPL2, CYP46A1, TLK1, CNDP2, USP3, SLC6A11, ICE2, WEE1, FOXP1-IT1, SLC17A1,
LOC100507217, KATNBL1, NAT16, LOC401324, BDP1, CHRNE, ECPAS, LINC01551, DCP2, PTEN, MRNIP, NLN, PWWP2A, C3orf36, RTN3, RNF169, CEP20, MAP3K20-AS1, RIT2, VCPKMT, PPM1B, PEX13, ZXDB, TMOD3, SIRT1,
ISOC1, CELA1, ATP11A, ZCCHC10, OR5P2, KAT8, PRCD, PSG5, MYCNOS, STRN3, HNRNPH3, HNRNPU, SGF29, LAMA3, PHIP, UBE2D2, AMY2B, CHRNG, UBXN2B, STX17, CCNT2, FUBP1, LOC100505835, GBP5, CISH,
LOC440173, OGA, PTBP3, ERCC8, GABPB1, SLC34A1, TTLL13, CACNG1, RPL3L, HBS1L, PGGT1B, MED7, STAP1, MTARC1, KRT76, CMIP, LOC441179, PHYHD1, LOC100288637, ZBTB14, LRP5L, LINC00307, PCBD2, FMR1, SNORD8,
ARL6IP1, ACMSD, OR51I1, EBF3, NAPB, TCERG1, RNPC3, CEP57, SUCO, FCHSD2, FBXO34, MAPK9, CCDC85C, PTPN2, SNX6, CLRN3, KLF1, TEX11, ALDH1L1, ZCCHC8, JPT1, PRKCG, LINC00901, MARCHF5, TRPV3,
IPO11, FAM163A, HEATR4, DNA2, MIB1, PDCL2, CEP43, CHRM5, CAMSAP1, ADAMTS18, AAGAB, ZNF681, KCNJ5-AS1, ABCC1, C1orf50, ISCA2, MIOX, PTGIS, H3-3B, SMG1, KCNA3, ATAD2, ZNF626, SPATA31G1, TRIM69,
GNAT3, ZNF680, TJP2, RBM25, TNFAIP8, GEMIN2, SMCHD1, REXO6P, IFNA10, ELP4, WTAP, KRABD5, VAPA, EML4, MKRN7P, SACK1F, LINC00862, LINC00304, EHMT1, SFR1, MARCHF8, RASL11A, RCOR1, SNX5, AVPR2,
ILDR1, BARX2, LINC02961, SIAH1, CETN3, RBM27, SMNDC1, CA3, ANKRD36BP2, LIN52, PSG1, RXFP1, TSPYL1, AKAP13, TBC1D10C, SLC35G3, IGFL1, VAV1, GCH1, SPATA6L, TRA2A, DNAJC5B, AP3B2, TMEM196, THUMPD2,
ZUP1, CEP120, NGB, LARGE2, ELAVL4, ZNF839, LOC100652931, CEP192, PVALB, ANP32B, ZACN, AKAP3, LOC401134, RPS6KB1, PIM1, IL17A, LNX2
